# endosomal transport

Organism: Sus scrofa
Source: Gene Ontology annotations
Aspect: biological process
Evidence codes: IBA biological aspect of ancestor; IEA electronic annotation; IMP mutant phenotype; ISS sequence or structural similarity

The directed movement of substances mediated by an endosome, a membrane-bounded organelle that carries materials enclosed in the lumen or located in the endosomal membrane.

Genes annotated directly (4):
- RAB5A (RAB5A, member RAS oncogene family): involved in, ISS; IEA
- AP5B1 (adaptor related protein complex 5 subunit beta 1): involved in, IEA; IBA
- AP5S1 (adaptor related protein complex 5 subunit sigma 1): involved in, IEA; IBA
- MX1 (MX dynamin like GTPase 1): involved in, IMP PMID:20167191

Genes annotated directly: involved in, IBA; IEA (7):
SNX18 SNX33 SNX9 TMCC1 VPS4A WASHC4 ZFYVE16

Genes annotated directly: involved in, IEA (13):
- ABCA1 (ATP binding cassette subfamily A member 1)
- ANKFY1 (ankyrin repeat and FYVE domain containing 1)
- CDC50A (cell division cycle 50 P4-ATPase accessory subunit A)
- CDC50B (cell division cycle 50 P4-ATPase accessory subunit B)
- DPY30 (dpy-30 histone methyltransferase complex regulatory subunit)
- LAMTOR1 (late endosomal/lysosomal adaptor, MAPK and MTOR activator 1)
- MYO5B (myosin VB)
- RAB13 (RAB13, member RAS oncogene family)
- RAB5B (RAB5B, member RAS oncogene family)
- SGSM3 (small G protein signaling modulator 3)
- SNX27 (sorting nexin 27)
- VTI1A (vesicle transport through interaction with t-SNAREs 1A)
- WIPI1 (WD repeat domain, phosphoinositide interacting 1)

Genes annotated directly: involved in, IBA (16):
- ARL8B (ADP ribosylation factor like GTPase 8B)
- ARL8A (ADP ribosylation factor like GTPase 8A)
- EPS15L1 (epidermal growth factor receptor pathway substrate 15 like 1)
- BLOC1S1 (biogenesis of lysosomal organelles complex 1 subunit 1)
- AP5M1 (adaptor related protein complex 5 subunit mu 1)
- ANXA8 (annexin A8)
- REPS1 (RALBP1 associated Eps domain containing 1)
- SNAPIN (SNAP associated protein)
- REPS2 (RALBP1 associated Eps domain containing 2)
- CLEC16A (C-type lectin domain containing 16A)
- VPS4B (vacuolar protein sorting 4 homolog B)
- ALS2CL (ALS2 C-terminal like)
- EPS15 (epidermal growth factor receptor pathway substrate 15)
- ITSN1 (intersectin 1)
- VPS16 (VPS16 core subunit of CORVET and HOPS complexes)
- ZFYVE9 (zinc finger FYVE-type containing 9)

Further genes annotated to more specific terms (140):
- WASHC1 (WASH complex subunit 1)
- CHMP6 (charged multivesicular body protein 6)
- VCP (valosin containing protein)
- A0A287BPC4
- VPS54 (VPS54 subunit of GARP complex)
- PHETA1 (PH domain containing endocytic trafficking adaptor 1)
- BET1L (Bet1 golgi vesicular membrane trafficking protein like)
- VPS35 (VPS35 retromer complex component)
- SLC66A2 (solute carrier family 66 member 2)
- DOP1B (DOP1 leucine zipper like protein B)
- BAIAP3 (BAI1 associated protein 3)
- BTBD8 (BTB domain containing 8)
- ARL4C (ADP ribosylation factor like GTPase 4C)
- TRAPPC2 (trafficking protein particle complex subunit 2)
- RAB14 (RAB14, member RAS oncogene family)
- EHD2 (EH domain containing 2)
- VPS52 (VPS52 subunit of GARP complex)
- EHD1 (EH domain containing 1)
- TBC1D23 (TBC1 domain family member 23)
- LEPROTL1 (leptin receptor overlapping transcript like 1)
- RAB11A (RAB11A, member RAS oncogene family)
- NSG1 (neuronal vesicle trafficking associated 1)
- RCSD1 (RCSD domain containing 1)
- TBC1D10A (TBC1 domain family member 10A)
- PIKFYVE (phosphoinositide kinase, FYVE-type zinc finger containing)
- MON2 (MON2 homolog, regulator of endosome-to-Golgi trafficking)
- ERBIN (erbb2 interacting protein)
- DENND1B (DENN domain containing 1B)
- EMP2 (epithelial membrane protein 2)
- ATG14 (autophagy related 14)
- SNX5 (sorting nexin 5)
- DMXL1 (Dmx like 1)
- PIK3C3 (phosphatidylinositol 3-kinase catalytic subunit type 3)
- PTPN23 (protein tyrosine phosphatase non-receptor type 23)
- BECN1 (beclin 1)
- RAB9A (RAB9A, member RAS oncogene family)
- EHBP1L1 (EH domain binding protein 1 like 1)
- EHD4 (EH domain containing 4)
- TBC1D5 (TBC1 domain family member 5)
- TRIM27 (tripartite motif containing 27)
- AP3D1 (adaptor related protein complex 3 subunit delta 1)
- SNX32 (sorting nexin 32)
- MICALL2 (MICAL like 2)
- SEC16A (SEC16 homolog A, endoplasmic reticulum export factor)
- CHMP2A (charged multivesicular body protein 2A)
- GBF1 (golgi brefeldin A resistant guanine nucleotide exchange factor 1)
- RAB26 (RAB26, member RAS oncogene family)
- DENND2A (DENN domain containing 2A)
- DYNC1LI1 (dynein cytoplasmic 1 light intermediate chain 1)
- CHMP1A (charged multivesicular body protein 1A)
- SNX4 (sorting nexin 4)
- DOP1A (DOP1 leucine zipper like protein A)
- VPS26B (VPS26 retromer complex component B)
- HOOK2 (hook microtubule tethering protein 2)
- HEATR5B (HEAT repeat containing 5B)
- VPS50 (VPS50 subunit of EARP/GARPII complex)
- TRAPPC2L (trafficking protein particle complex subunit 2L)
- SNX17 (sorting nexin 17)
- TMEM50A (transmembrane protein 50A)
- SNX6 (sorting nexin 6)
- ANKRD50 (ankyrin repeat domain containing 50)
- VPS51 (VPS51 subunit of GARP complex)
- ANKRD27 (ankyrin repeat domain 27)
- MVB12A (multivesicular body subunit 12A)
- SNX2 (sorting nexin 2)
- SNX16 (sorting nexin 16)
- VTA1 (vesicle trafficking 1)
- STX16 (syntaxin 16)
- RHOBTB3 (Rho related BTB domain containing 3)
- MICALL1 (MICAL like 1)
- TRAPPC9 (trafficking protein particle complex subunit 9)
- YKT6 (YKT6 v-SNARE homolog)
- SGSM2 (small G protein signaling modulator 2)
- VAMP4 (vesicle associated membrane protein 4)
- AKTIP (AKT interacting protein)
- TRAPPC10 (trafficking protein particle complex subunit 10)
- VPS29 (VPS29 retromer complex component)
- UBXN6 (UBX domain protein 6)
- EHD3 (EH domain containing 3)
- TBC1D17 (TBC1 domain family member 17)
- ARFRP1 (ADP ribosylation factor related protein 1)
- CHMP4B (charged multivesicular body protein 4B)
- VPS28 (VPS28 subunit of ESCRT-I)
- CLN5 (CLN5 intracellular trafficking protein)
- CCDC22 (coiled-coil domain containing 22)
- VPS26A (VPS26, retromer complex component A)
- RAB17 (RAB17, member RAS oncogene family)
- PHETA2 (PH domain containing endocytic trafficking adaptor 2)
- SNX31 (sorting nexin 31)
- TMEM87B (transmembrane protein 87B)
- ARF6 (ADP ribosylation factor 6)
- DENND1A (DENN domain containing 1A)
- STX6 (syntaxin 6)
- TRARG1 (trafficking regulator of GLUT4 (SLC2A4) 1)
- VPS35L (VPS35 endosomal protein sorting factor like)
- VTI1B (vesicle transport through interaction with t-SNAREs 1B)
- SNX30 (sorting nexin family member 30)
- VPS36 (vacuolar protein sorting 36 homolog)
- GRIP2 (glutamate receptor interacting protein 2)
- DCTN1 (dynactin subunit 1)
- FHIP1B (FHF complex subunit HOOK interacting protein 1B)
- RAB11FIP3 (RAB11 family interacting protein 3)
- LOC100522401 (WASH complex subunit 2A)
- CHMP5 (charged multivesicular body protein 5)
- LMTK2 (lemur tyrosine kinase 2)
- VPS53 (VPS53 subunit of GARP complex)
- TMF1 (TATA element modulatory factor 1)
- RAB8A (RAB8A, member RAS oncogene family)
- GCC2 (GRIP and coiled-coil domain containing 2)
- PIK3R4 (phosphoinositide-3-kinase regulatory subunit 4)
- RAB7B (RAB7B, member RAS oncogene family)
- KIF16B (kinesin family member 16B)
- STX10 (syntaxin 10)
- SNX1 (sorting nexin 1)
- RAB9B (RAB9B, member RAS oncogene family)
- RILP (Rab interacting lysosomal protein)
- TMEM50B (transmembrane protein 50B)
- LOC100622718 (syntaxin-8)
- RBSN (rabenosyn, RAB effector)
- STX5 (syntaxin 5)
- CHMP2B (charged multivesicular body protein 2B)
- PREPL (prolyl endopeptidase like)
- EHBP1 (EH domain binding protein 1)
- RAB8B (RAB8B, member RAS oncogene family)
- UBE2O (ubiquitin conjugating enzyme E2 O)
- STAM (signal transducing adaptor molecule)
- CHMP4A (charged multivesicular body protein 4A)
- TBC1D10B (TBC1 domain family member 10B)
- SNF8 (SNF8 subunit of ESCRT-II)
- CCDC93 (coiled-coil domain containing 93)
- RGP1 (RGP1 homolog, RAB6A GEF complex partner 1)
- RIC1 (RIC1 homolog, RAB6A GEF complex partner 1)
- VPS25 (vacuolar protein sorting 25 homolog)
- SNX8 (sorting nexin 8)
- SNX7 (sorting nexin 7)
- RAB12 (RAB12, member RAS oncogene family)
- WDR91 (WD repeat domain 91)
- RUFY4 (RUN and FYVE domain containing 4)
- ARL1 (ADP ribosylation factor like GTPase 1)
- SCRIB (scribble planar cell polarity protein)

Identifier: GO:0016197
Synonyms: endosome localisation
Parent terms: is a vesicle-mediated transport; is a intracellular transport
Child terms with annotated genes: endocytic recycling (52); endosome transport via multivesicular body sorting pathway (21); retrograde transport, endosome to Golgi (70); vesicle-mediated transport between endosomal compartments (19); synaptic vesicle endosomal processing (3)
